# PMC3636213-pgen.1003459.s009.xlsx-RA-up-genes

Organism: Homo sapiens
Source: Enrichr library Rummagene signatures
Set type: gene sets mined from supplementary tables of open-access papers
Resource: https://rummagene.com/

Labelled up (1176):
A4GALT, AARS1, ACACA, ACAT2, ACBD7, ACIN1, ACLY, ACOT7, ACTB, ACTN3, ACY1, ADA, ADAMTS9, ADGRL1, ADNP2, AEBP1, AEBP2, AEN, AGRN, AHCY, AIF1L, ALDH16A1, ALDH1A3, ALDH1B1, ALDOC,
ALOX15B, ALPL, AMOT, AMY1A, AMY1B, AMY1C, AMY2A, AMY2B, ANKRD35, ANLN, AP1S2, AP2B1, APEH, APIP, APOC1, APOO, APRT, ARAP3, ARF5, ARHGAP19, ARHGAP22, ARHGAP33, ARHGEF10, ARL2, ARPC4,
ARRB1, AS3MT, ASCL1, ASF1B, ASH2L, ASIC2, ASPM, ASRGL1, ATAD2, ATG4C, ATIC, ATP23, ATP5F1D, ATP5MC1, ATP5MC3, AURKA, AURKB, BAIAP2L1, BANF1, BARD1, BCL11B, BCL2L12, BEND3, BIRC5, BLM,
BOP1, BRD3, BRIX1, BTK, BUB1, BUB1B, BYSL, BZW2, C1QBP, C1QL4, CACHD1, CAD, CAMKV, CASC3, CAVIN1, CBLN1, CCDC12, CCDC28B, CCNA1, CCNA2, CCNB1, CCNB1IP1, CCNB2, CCND1, CCNE1,
CCNF, CCT2, CCT3, CCT5, CD19, CD24, CD2AP, CD320, CD83, CD9, CDC123, CDC20, CDC25A, CDC25B, CDC25C, CDC45, CDC6, CDC7, CDCA2, CDCA3, CDCA4, CDCA5, CDCA7, CDCA8, CDH1,
CDH3, CDKN3, CDT1, CEBPZ, CELSR3, CEMIP2, CENPA, CENPE, CENPF, CENPI, CENPK, CENPM, CENPN, CENPU, CENPV, CEP55, CEP78, CES3, CETN3, CHAF1A, CHAF1B, CHCHD4, CHD7, CHEK1, CHEK2,
CHERP, CHN1, CHST13, CHST4, CHST8, CHTF18, CIAO2A, CIAPIN1, CIB2, CKAP2L, CKB, CKMT1A, CKMT1B, CKS1B, CKS2, CLCNKA, CLCNKB, CLDN10, CLDN6, CLNS1A, CNFN, CNIH2, CNOT3, COCH, COL26A1,
COL9A1, COQ2, COX17, CPM, CRMP1, CRYBA4, CRYBB1, CSE1L, CSRP2, CTCF, CTCFL, CTNNAL1, CTPS1, CTSC, CTSL, CTSV, CUTC, CYB5A, CYP2S1, CYYR1, DAZAP1, DBNDD1, DCTPP1, DDIT4L, DDT,
DDTL, DDX21, DDX25, DDX28, DEK, DENND1A, DEPDC1, DEPDC1B, DHCR24, DHRS2, DHTKD1, DHX33, DIAPH1, DIAPH2, DIAPH3, DKC1, DLG4, DLGAP5, DMKN, DNAJB6, DNMT3B, DNMT3L, DPPA2, DPPA3, DPPA4,
DPYSL2, DPYSL3, DSCC1, DTL, DUS2, DUS3L, DUSP5, DUT, E2F2, E2F3, EBP, EBPL, ECEL1, ECPAS, ECT2, EEIG2, EFNB1, EFTUD2, EIF1AX, EIF1AY, EIF2S2, EIF3B, EIF4B, EIF4G1, ELAC2,
EME1, EMG1, ENAH, ENPP1, ENSA, ENY2, EPCAM, EPHA1, EPHA4, EPHB4, EPHX3, ERBB2, ERCC6L, ESPL1, ETNK2, ETV4, ETV5, EXO1, EXOSC3, EXOSC4, EXOSC5, EXOSC7, EXOSC9, EXTL3, EYA3,
EZR, F11R, FABP6, FABP7, FAM24A, FAM24B, FANCD2, FAR1, FASN, FASTKD4, FBL, FBLN1, FBXO45, FBXO46, FBXO5, FDFT1, FEN1, FEZ1, FGD4, FGF2, FGFR4, FHL2, FILIP1, FKBP1A, FKBP1B,
FKBP1C, FLNB, FLVCR1, FOS, FOXA3, FOXB2, FOXM1, FOXN3, FRAT2, FST, FUBP1, FZD5, G3BP2, GABRA5, GABRB3, GAL, GART, GBGT1, GCGR, GDF3, GDI2, GEMIN4, GEMIN6, GFPT2, GINS2,
GINS3, GINS4, GJA1, GLB1L3, GLDC, GLI2, GLIPR1L1, GLO1, GLUD1, GLUD2, GLYR1, GMNN, GNG4, GNL3, GOT2, GPATCH4, GPC2, GPC4, GPM6B, GPR3, GPX1, GRAMD1A, GRB14, GRPR, GRWD1,
GSS, GSTP1, GSTT1, GTF2E1, GTF3C1, GTF3C5, GTSE1, H1-10, H1-2, H2AC18, H2AC19, H2AC20, H2AC4, H2AC8, H2AX, H2AZ1, H2BC11, H2BC13, H3-3A, H3-5, H3C13, H3C14, H3C15, H4C1, H4C11,
H4C12, H4C13, H4C14, H4C15, H4C16, H4C2, H4C3, H4C4, H4C5, H4C6, H4C8, H4C9, HAS3, HASPIN, HAUS1, HAUS7, HAUS8, HBQ1, HDGF, HELLS, HES6, HESX1, HHLA1, HJURP, HLA-DOA,
HMGA1, HMGB2, HMGB3, HMGCR, HMGCS1, HMGN2, HMMR, HNRNPA1, HNRNPA1L2, HNRNPA1L3, HNRNPA3, HNRNPAB, HNRNPC, HNRNPCL1, HNRNPCL2, HNRNPCL4, HNRNPD, HNRNPF, HNRNPL, HNRNPM, HNRNPUL1, HSD17B6, HSP90AB1, HSP90AB3P, HSPA8,
HYAL1, HYAL2, ICA1L, IER3, IFITM1, IFITM2, IFITM3, IFRD2, IGDCC3, IGFBP4, IGFBP7, IGFLR1, IL4R, ILF3, IMPA2, IMPDH2, INCENP, INPP5B, IPO4, IPO7, IQGAP2, ITGB3BP, ITLN1, ITLN2, ITM2A,
ITPK1, ITPR3, IVD, JADE1, JADE2, JARID2, JAZF1, JPT1, KCNG3, KCNK1, KCNK12, KCNMB4, KCNQ2, KCNS1, KHSRP, KIAA1217, KIF11, KIF14, KIF15, KIF20A, KIF20B, KIF22, KIF23, KIF2C, KIF3C,
KIF4A, KIF4B, KIFC1, KLF4, KLRG2, KNG1, KNTC1, KPNA2, KYAT1, L1TD1, LAGE3, LAMC3, LARP4B, LARS2, LDB2, LDLR, LDLRAP1, LGALS1, LGR4, LHFPL4, LHX6, LIG1, LIMA1, LIN28A, LITAF,
LMNB1, LMNB2, LPAR6, LRAT, LRIG1, LRP4, LRP8, LRR1, LSM4, LSM7, LY6E, LYAR, LYN, LYPLA2, LYRM4, MAD2L1, MAF1, MAGOHB, MAK16, MAN1C1, MAP1LC3A, MAP4K1, MAPKAPK5, MARCKSL1, MARVELD2,
MASTL, MAT2A, MATK, MBD2, MBOAT7, MBP, MCL1, MCM10, MCM2, MCM3, MCM4, MCM5, MCM6, MCM7, MCU, MDN1, ME2, MED14, MED22, MED30, MELK, METTL1, METTL16, MEX3A, MEX3D,
MICA, MICB, MID1, MIDN, MIF, MKI67, MKRN1, MKRN4P, MLEC, MMACHC, MMD, MMP24, MMP25, MMP9, MND1, MOB4, MPP2, MPRIP, MRM3, MRPL11, MRPL12, MRPL17, MRPL18, MRPL2, MRPL20,
MRPL32, MRPL49, MRPS17, MRPS2, MRS2, MSH6, MSRB1, MTA1, MTA3, MTERF1, MTF2, MTHFD1, MTHFS, MTMR12, MYB, MYBBP1A, MYCN, MYH10, MYLIP, MYO18A, MYO1B, NAA15, NAA38, NAE1, NANOG,
NANOGP1, NANOGP8, NARS2, NASP, NAV1, NCAPD2, NCAPD3, NCAPG, NCBP2, NCBP2L, NDC1, NDC80, NDUFV2, NEK2, NEK6, NFE2L3, NHERF1, NIP7, NIPSNAP1, NLGN4X, NLGN4Y, NLN, NLRP12, NLRP2, NLRP4,
NLRP7, NMB, NME1, NME4, NMRK2, NNAT, NOC2L, NOCT, NOL11, NOLC1, NOP16, NOP56, NPM3, NPTX2, NPW, NR2C2AP, NR5A2, NRIP3, NSG1, NSMF, NT5C, NT5DC2, NTHL1, NTS, NUCKS1,
NUCLEOLIN, NUDT1, NUDT21, NUF2, NUP153, NUP160, NUP205, NUP35, NUP37, NUP54, NUP62, NUP85, NUP93, NUSAP1, NXN, OAT, OAZ2, OBI1, OC90, OGDH, OIP5, OLFML3, ORC1, ORC2, OSBPL10,
OTX2, OXCT2, PA2G4, PABPN1, PACSIN1, PAICS, PAK1, PAK1IP1, PAM16, PARN, PARP1, PASK, PBK, PCED1B, PCGF2, PCLAF, PCNA, PCOLCE2, PCSK9, PDCD2L, PDE4B, PDE9A, PDPN, PDSS1, PDZD4,
PELI1, PELP1, PFAS, PFKP, PGA3, PGA4, PGA5, PGAM1, PGAM4, PHACTR1, PHB2, PHC1, PHF20, PHF5A, PHLDA1, PIF1, PIH1D1, PIM2, PIMREG, PISD, PITPNC1, PKIB, PKMYT1, PLA2G3, PLEKHG4,
PLEKHO2, PLK1, PLK4, PLP1, PLPPR3, PLS3, PMAIP1, PMEL, PMF1, PMF1-BGLAP, POC1A, PODXL, PODXL2, POLA1, POLA2, POLD1, POLD2, POLE, POLE2, POLQ, POLR2D, POLR2F, POLR2H, POLR3G, POLR3K,
POLRMT, POP1, POU2F1, POU5F1, POU5F1B, PPAN, PPAN-P2RY11, PPARGC1B, PPAT, PPIA, PPIF, PPIL1, PPM1H, PPP1R10, PPP1R14B, PPP2R2A, PPP2R2B, PPP6R3, PPRC1, PRAG1, PRC1, PRDM14, PRELID1, PREX1, PRICKLE1,
PRIM1, PRIM2, PRKAR1B, PRKCA, PRKCD, PRKDC, PRKX, PRKY, PRMT1, PRMT7, PROCR, PRODH, PROK2, PROM1, PRPS1, PRPS2, PRR11, PRR13, PRRC2A, PRRX2, PRSS8, PSMA2, PSMC3IP, PSME3, PSPC1,
PSRC1, PTBP2, PTBP3, PTMA, PTPN2, PTPRF, PTPRZ1, PTTG1, PTTG2, PTTG3P, PUF60, PWWP2A, PYCARD, PYCR2, PYGO2, PYM1, QPCT, QSOX1, RAB15, RAB25, RAC1, RACGAP1, RAD1, RAD51AP1, RAD54L,
RAN, RANBP1, RANGAP1, RAP1GAP2, RASD1, RASL10A, RASL11B, RASL12, RBM12, RBM38, RBMX, RBPJ, RBPMS2, RCC2, RCHY1, RECQL4, REEP6, RERE, RET, RFC3, RFC4, RFWD3, RGMA, RGS2, RHCE,
RHD, RHEBL1, RHOT2, RHPN2, RHPN2P1, RIDA, RIMKLB, RMI1, RNASEH2A, RNF26, RNF44, RNPS1, RPA2, RPA3, RPL13A, RPL23A, RPL28, RPL29, RPL34, RPL36A, RPL39L, RPL8, RPP25, RPRD1A, RPS15,
RPS21, RPS24, RPS26, RPS26P11, RPUSD2, RRAS, RRM1, RRM2, RRP12, RRP1B, RRP7A, RRP7BP, RRP9, RRS1, RTKN, RTN4IP1, RTP1, RUMY1, RUMY2, RUMY3, RUMY4, RUVBL1, RUVBL2, SAAL1, SACK1D,
SACK1H, SALL2, SALL4, SAT1, SCAF4, SCAMP5, SCD, SCG3, SCGB3A2, SCNN1A, SDHC, SEH1L, SELENON, SELENOW, SEMA4A, SEMA6A, SEPHS1, SERBP1, SERPINH1, SET, SETSIP, SF3A3, SFRP2, SGO1, SGO2,
SGTA, SH2D5, SH3BP1, SH3GL3, SH3PXD2A, SH3PXD2B, SHPK, SINHCAF, SIRT1, SIVA1, SKA1, SKP2, SLC16A10, SLC16A3, SLC19A1, SLC1A3, SLC25A1, SLC25A10, SLC25A11, SLC25A19, SLC25A22, SLC29A1, SLC29A2, SLC2A14, SLC2A3,
SLC35G1, SLC39A10, SLC4A11, SLC4A7, SLC5A6, SLC66A3, SLC7A8, SLC8A2, SMARCAD1, SMARCC1, SMARCD2, SMPDL3B, SMS, SNCA, SNRNP40, SNRNP48, SNRPA, SNRPA1, SNRPB, SNRPC, SNRPD1, SNRPF, SNRPG, SNRPGP15, SNRPN,
SNURF, SNX5, SORBS2, SOX18, SOX2, SOX21, SOX8, SPAG5, SPC24, SPC25, SPOCK1, SPRED1, SPRED2, SPRY2, SPRY4, SPSB2, SPTBN1, SQLE, SRC, SRGAP2, SRM, SRPK1, SRRT, SRSF1, SRSF2,
SRSF3, SRSF7, SS18L2, ST6GAL1, ST6GALNAC6, STAT3, STIL, STIP1, STK35, STK38L, STMN1, STMN2, STMN3, STOM, SUPT6H, SURF6, SUSD2, SYNCRIP, SYNE2, SYT13, SYT6, TACC2, TACC3, TAF12, TAFA4,
TBC1D14, TBC1D23, TBC1D8, TBCC, TBCD, TCF3, TCF7L1, TCL1B, TCP1, TEAD2, TENT5B, TERF1, TESC, TESMIN, TET1, TEX10, TFAP2A, TFAP2C, THBS2, THOC6, THOP1, THRAP3, THY1, TIMELESS, TIMM10,
TIMM8A, TIMP4, TIPIN, TK1, TLCD1, TLE1, TLE2, TLE6, TMEM141, TMEM14A, TMEM158, TMEM177, TMSB15A, TNFRSF21, TNFRSF8, TNMD, TNNT1, TNPO3, TOMM22, TOP2A, TOX, TOX3, TPD52, TPM2, TPX2,
TRAF2, TRAF7, TRAPPC6A, TRIB1, TRIM26, TRIM28, TRIM6, TRIM71, TRIML2, TRIP13, TRMT5, TRNP1, TROAP, TTI1, TTK, TTLL12, TUBB2A, TUBB2B, TUBB3, TUBB4B, TUBB6, TUBG1, TYMS, UBA1, UBA52,
UBAC1, UBAP2, UBE2C, UBE2O, UBE2T, UBE4B, UBL5, UCK2, UCP2, UGP2, UHRF1, UNC119B, UNC5A, UNG, UPF1, UQCR11, UQCRH, UQCRHL, URB2, USP10, USP44, USP7, UTF1, VAMP8, VASH2,
VAT1L, VAV1, VCL, VDAC1, VOPP1, VPS18, VPS37B, VRK1, WBP11, WDR12, WDR43, WDR45B, WDR55, WDR62, WDR77, WEE1, WNK2, XRCC3, XRCC5, XRCC6, XRN2, YARS2, YBX2, YEATS2, YEATS4,
YTHDF2, YWHAH, ZBTB9, ZCCHC12, ZCCHC18, ZDHHC19, ZFP42, ZFPM2, ZIC2, ZIC3, ZIK1, ZMYM1, ZMYND8, ZNF143, ZNF217, ZNF296, ZNF444, ZNF462, ZNF648, ZNF787, ZNRD2, ZSCAN10, ZWILCH, ZWINT, ZXDA,
ZXDB

Study: PMC3636213
